ZNF813 (zinc finger protein 813)
Homo sapiens, ChEA3, GTEx co-expression library

Content: the 300 genes whose expression follows the factor's most closely across GTEx samples

Co-expressed genes (300):
ZNF845, ZNF765, MIS18BP1, MOB1A, ALG10, MGAT2, ALG10B, AP3M1, FAAP24, TMX1, QTRT2, SLX4IP, BORA, TRIM56, SLC30A6, FAM111A-DT, PRIM2, ZNF557, NUP37, ZNF701, MRE11, ZNF669, ALG11, FANCB, MED1,
FBXO5, KTI12, HEATR1, BCDIN3D, ZNF468, HAUS1, POLH, ZCCHC7, NIPA2, GTF2H2C, SLFN12, PGBD4, ZNF888, CHAMP1, SPTY2D1, AQR, HNRNPF, CHEK1, COPB1, UTP23, ZNF28, RECQL, BRCA2, XRCC5, ASCC3,
TAF2, ZNF699, PRPF40A, ACTR3, ZNF597, EIF2S3, ZNF225, ZNF724, DDX18, ZNF816, ZNF26, MASTL, TGS1, NRAS, NOL8, ZC3HAV1L, NCAPD2, NPM1, REST, TTF2, MTDH, HMGN4, UMPS, NFKB1, HPS6,
PRKDC, STAT1, RPLP0, KLHL9, ZNF93, RAD18, ZNF264, APOBEC3C, M6PR, DBR1, ZNF625, MTERF1, ZNF45, BTN2A3P, SERPINE3, DARS2, FCF1, XRN2, TAF1A, WDR36, PSMD5, SAAL1, METTL18, POP1, THG1L,
TRIM34, RPS2, FDXACB1, POMK, TMPO, SMG8, NDC1, CDC23, SRP72, NIP7, CDK4, THOC2, VIRMA, ASB7, ZBTB24, DCLRE1C, EIF3M, MITD1, ZNF670-ZNF695, ITGA4, UTP3, PIK3CD-AS2, TOPBP1, SEC23IP, SMCR8,
ZNF215, TMA16, CENPI, LNCTAM34A, POLE2, IGF2BP3, NEIL3, ZNF805, LRRK1, RUMY2, ZNF852, WDR76, WDHD1, RAD50, ANAPC1, ELF1, ZNF490, ZNF619, LDAH, PRR11, UBL7-DT, ZSCAN20, CENPK, UBE2J1, APOBEC3F,
PMM2, ERCC6L, ZNF613, SUZ12, UTP14A, HPS3, BAX, EXO5, ZNF217, MR1, UBE2Z, ZNF850, SYNCRIP, NUP205, PCNA, SNRPE, GDI2, VRK2, TIGD6, TMPPE, RFT1, GINS4, GART, PARP4, SGO1,
PIF1, RFC5, EXOSC3, TP53, EXO1, SRSF10, RFC3, MALT1, ZNF224, RUMY4, NSMAF, PI4K2B, RPS17, GTF3C3, CENPA, PDS5A, MKI67, ESCO2, CLP1, ZNF180, INTS14, ZNF155, RHBDD1, ACTR2, NOC3L,
FAM111B, C5orf34, CSTF1, MCMBP, LSM8, CCDC71, KIF14, DCTN5, WASHC4, IFI16, KIF20B, TYMS, RPL22L1, SCAF11, NCOA3, CENPL, E2F7, RBM12, YARS2, SNHG3, BUB3, SMC2, C14orf119, DGUOK-AS1, SLC30A5,
C4orf46, MIR34AHG, EIF3D, BLOC1S4, LSM6, POLD3, MTFR2, XRCC2, USP8, RSPRY1, MCM3, FASTKD3, ANKRD33B, CTR9, GCC2-AS1, CDK12, ZNF84, STIL, RARS1, ABCE1, CAPZA1, MCM10, ZBTB1, CDC42, RAD51AP1,
FBXO22, NUP50, AP3B1, TAF1B, SERBP1, TNFAIP8, CHTF8, CENPE, ZNF695, MIR17HG, DCAF13, APEX1, SNRNP40, SPC25, MFAP1, NUSAP1, G3BP1, VPS26C, PCLAF, ETAA1, POLQ, BRIX1, RNF4, FAS, QNG1,
ASPM, SLC1A5, ZCCHC9, NANP, PAICS, SEC14L1P1, BCL2L12, YIPF5, TNPO3, NDC80, ZNF124, NOB1, ARHGAP11A, PDCL, FAM120A, DIS3, ATAD5, CDK6, RPL13AP20, BLOC1S5, TRIM5, SKP2, FAF2, COPB2, PALB2
